Transcription factor: HAND2 (heart and neural crest derivatives expressed 2)
Species: Homo sapiens
Database: TransmiR v3, ChIP-seq

Level 1: binding at a predicted promoter (211):
hsa-mir-922, hsa-mir-770, hsa-mir-6843, hsa-mir-4701, hsa-mir-4710, hsa-mir-4712, hsa-mir-3927, hsa-mir-657, hsa-let-7g, hsa-mir-5189, hsa-mir-670, hsa-mir-1250, hsa-mir-3934, hsa-mir-501, hsa-mir-338, hsa-mir-3606, hsa-mir-5787, hsa-mir-3132, hsa-mir-532, hsa-mir-4700, hsa-mir-27b, hsa-mir-4287, hsa-mir-449c, hsa-mir-6745, hsa-mir-8084,
hsa-mir-486-1, hsa-mir-7156, hsa-mir-4464, hsa-mir-95, hsa-mir-4289, hsa-mir-6510, hsa-mir-1245a, hsa-mir-580, hsa-mir-3907, hsa-mir-1182, hsa-mir-6736, hsa-mir-3137, hsa-mir-6809, hsa-mir-362, hsa-mir-449a, hsa-mir-4487, hsa-mir-492, hsa-mir-4278, hsa-mir-3675, hsa-mir-1284, hsa-mir-10396a, hsa-mir-3921, hsa-mir-1302-7, hsa-mir-6516, hsa-mir-6786,
hsa-mir-12128, hsa-mir-548v, hsa-mir-6717, hsa-mir-5087, hsa-mir-3918, hsa-mir-585, hsa-mir-10398, hsa-mir-548c, hsa-mir-11401, hsa-mir-3622a, hsa-mir-500b, hsa-mir-4296, hsa-mir-629, hsa-mir-151b, hsa-mir-181a-2, hsa-mir-588, hsa-mir-6719, hsa-mir-182, hsa-mir-548ai, hsa-mir-3195, hsa-mir-636, hsa-mir-27a, hsa-mir-647, hsa-mir-3183, hsa-mir-6080,
hsa-mir-8485, hsa-mir-614, hsa-mir-1825, hsa-mir-2355, hsa-mir-4418, hsa-mir-642a, hsa-mir-6753, hsa-mir-4444-1, hsa-mir-4717, hsa-mir-3529, hsa-mir-4761, hsa-mir-548s, hsa-mir-567, hsa-mir-6821, hsa-mir-500a, hsa-mir-4270, hsa-mir-3678, hsa-mir-1262, hsa-mir-3180-1, hsa-mir-3180-3, hsa-mir-7155, hsa-mir-6880, hsa-mir-3130-1, hsa-mir-4486, hsa-mir-6078,
hsa-mir-5688, hsa-mir-4463, hsa-mir-449b, hsa-mir-3688-2, hsa-mir-21, hsa-mir-582, hsa-mir-6770-2, hsa-mir-4736, hsa-mir-4299, hsa-mir-551a, hsa-mir-873, hsa-mir-24-2, hsa-mir-23a, hsa-mir-5571, hsa-mir-11400, hsa-mir-4740, hsa-mir-3140, hsa-mir-6766, hsa-mir-3193, hsa-mir-4696, hsa-mir-4492, hsa-mir-4756, hsa-mir-1200, hsa-mir-4303, hsa-mir-4455,
hsa-mir-6132, hsa-mir-7973-2, hsa-mir-6863, hsa-mir-3660, hsa-mir-5690, hsa-mir-96, hsa-mir-3159, hsa-mir-6760, hsa-mir-3915, hsa-mir-9-3, hsa-mir-4667, hsa-mir-3945, hsa-mir-612, hsa-mir-4310, hsa-mir-4759, hsa-mir-28, hsa-mir-660, hsa-mir-6889, hsa-mir-7515, hsa-mir-183, hsa-mir-139, hsa-mir-3180-2, hsa-mir-5700, hsa-mir-12136, hsa-mir-129-2,
hsa-mir-1293, hsa-mir-23b, hsa-mir-218-2, hsa-mir-3686, hsa-mir-616, hsa-mir-7846, hsa-mir-7978, hsa-mir-4282, hsa-mir-6077, hsa-mir-5192, hsa-mir-6738, hsa-mir-4705, hsa-mir-876, hsa-mir-6716, hsa-mir-24-1, hsa-mir-661, hsa-mir-1914, hsa-mir-6133, hsa-mir-4639, hsa-mir-8075, hsa-mir-2278, hsa-mir-8053, hsa-mir-3180-5, hsa-mir-4650-1, hsa-mir-6081,
hsa-mir-4739, hsa-mir-140, hsa-mir-3165, hsa-mir-6511a-2, hsa-mir-11181, hsa-mir-4729, hsa-mir-4632, hsa-mir-4309, hsa-mir-3648-2, hsa-mir-4648, hsa-mir-4451, hsa-mir-6771, hsa-mir-188, hsa-mir-548f-5, hsa-mir-1180, hsa-mir-4420, hsa-mir-1286, hsa-mir-4490, hsa-mir-204, hsa-mir-6886, hsa-mir-4803, hsa-mir-1225, hsa-mir-4445, hsa-mir-9899, hsa-mir-606,
hsa-mir-4316, hsa-mir-4285, hsa-mir-502, hsa-mir-548b, hsa-mir-3682, hsa-mir-4301, hsa-mir-3929, hsa-mir-7848, hsa-mir-2681, hsa-mir-181b-2, hsa-mir-6780b

Level 2: binding at a promoter supported by high-throughput data (53):
- hsa-let-7c
- hsa-mir-1236
- hsa-mir-1243
- hsa-mir-125b-2
- hsa-mir-1278
- hsa-mir-1287
- hsa-mir-1302-5
- hsa-mir-137
- hsa-mir-1915
- hsa-mir-199a-1
- hsa-mir-199a-2
- hsa-mir-199b
- hsa-mir-214
- hsa-mir-2682
- hsa-mir-301a
- hsa-mir-30b
- hsa-mir-30d
- hsa-mir-3120
- hsa-mir-3126
- hsa-mir-3144
- hsa-mir-3154
- hsa-mir-3163
- hsa-mir-33a
- hsa-mir-3651
- hsa-mir-3919
- hsa-mir-3944
- hsa-mir-4315-1
- hsa-mir-4315-2
- hsa-mir-4452
- hsa-mir-4458
- hsa-mir-4485
- hsa-mir-4515
- hsa-mir-454
- hsa-mir-4677
- hsa-mir-4735
- hsa-mir-4769
- hsa-mir-4775
- hsa-mir-4781
- hsa-mir-5582
- hsa-mir-603
- hsa-mir-613
- hsa-mir-628
- hsa-mir-6511a-1
- hsa-mir-6511b-1
- hsa-mir-6729
- hsa-mir-6759
- hsa-mir-6770-1
- hsa-mir-6770-3
- hsa-mir-6802
- hsa-mir-6803
- hsa-mir-6804
- hsa-mir-8082
- hsa-mir-99a
